Organism: Mus musculus
Source: miEAA, miRPathDB GO Biological process mature

microRNAs (2):
- mmu-miR-142a-5p
- mmu-miR-496a-3p

microRNA set: negative regulation of intracellular signal transduction
